# thyroid dyshormonogenesis 1

Organism: Xenopus laevis
Source: Alliance of Genome Resources disease annotations
Evidence codes: IEA electronic annotation

A familial thyroid dyshormonogenesis that has material basis in homozygous or compound heterozygous mutation in SLC5A5 on chromosome 19p13.11.

Associated genes (1):
- slc5a5.L (solute carrier family 5 member 5 L homeolog): implicated via orthology, IEA based on SLC5A5 (Hsa)

Identifier: DOID:0112185
Synonyms: genetic defect in thyroid hormonogenesis 1; Hypothyroidism, Congenital, due to Dyshormonogenesis, 1; iodide accumulation, transport, or trapping defect; iodine accumulation, transport, or trapping defect; SLC5A5-RELATED CONDITION; TDH1
Parent terms: is a autosomal recessive disease; is a familial thyroid dyshormonogenesis
